Organism: Homo sapiens
Source: Human Phenotype Ontology gene annotations

Genes with this phenotype in their diseases (2):
- LAMP2 (lysosome associated membrane protein 2): Danon disease (OMIM:300257, 1/2)
- SVIL (supervillin): myofibrillar myopathy 10 (OMIM:619040, 1/4)

Phenotype: Increased QRS voltage
Elevation of the voltage (height) of the QRS complex. There are several criteria in use, but the most common is the Sokolov-Lyon criterion (S wave depth in V1 + tallest R wave height in V5-V6 greater than 35 mm).
Identifier: HP:0025075
Parent terms: is a Abnormal QRS voltage
